THBS1
Homo sapiens, miEAA, NPInter mature

microRNAs (188):
hsa-miR-1-3p, hsa-miR-101-3p, hsa-miR-103a-2-5p, hsa-miR-106a-3p, hsa-miR-1178-3p, hsa-miR-1200, hsa-miR-1205, hsa-miR-122-3p, hsa-miR-1224-3p, hsa-miR-1245a, hsa-miR-1246, hsa-miR-125a-3p, hsa-miR-1261, hsa-miR-129-5p, hsa-miR-130a-3p, hsa-miR-130b-3p, hsa-miR-132-3p, hsa-miR-1321, hsa-miR-1323, hsa-miR-136-3p, hsa-miR-137-3p, hsa-miR-138-2-3p, hsa-miR-139-3p, hsa-miR-141-3p, hsa-miR-142-3p,
hsa-miR-143-3p, hsa-miR-144-3p, hsa-miR-146a-3p, hsa-miR-146b-5p, hsa-miR-151a-3p, hsa-miR-15a-3p, hsa-miR-16-1-3p, hsa-miR-16-2-3p, hsa-miR-181a-3p, hsa-miR-181b-5p, hsa-miR-181d-5p, hsa-miR-182-3p, hsa-miR-186-3p, hsa-miR-18a-3p, hsa-miR-18b-3p, hsa-miR-1911-3p, hsa-miR-193b-3p, hsa-miR-194-5p, hsa-miR-195-3p, hsa-miR-198, hsa-miR-199a-3p, hsa-miR-199b-3p, hsa-miR-19a-3p, hsa-miR-19b-1-5p, hsa-miR-200a-3p,
hsa-miR-200b-3p, hsa-miR-202-3p, hsa-miR-204-5p, hsa-miR-205-3p, hsa-miR-206, hsa-miR-21-3p, hsa-miR-211-5p, hsa-miR-212-3p, hsa-miR-221-3p, hsa-miR-222-3p, hsa-miR-223-3p, hsa-miR-224-3p, hsa-miR-26a-1-3p, hsa-miR-26a-2-3p, hsa-miR-26b-3p, hsa-miR-297, hsa-miR-29a-3p, hsa-miR-29b-1-5p, hsa-miR-29b-2-5p, hsa-miR-29c-3p, hsa-miR-300, hsa-miR-301a-3p, hsa-miR-301b-3p, hsa-miR-302a-3p, hsa-miR-3065-3p,
hsa-miR-31-3p, hsa-miR-3121-3p, hsa-miR-3133, hsa-miR-3134, hsa-miR-3143, hsa-miR-3148, hsa-miR-3149, hsa-miR-3157-5p, hsa-miR-3163, hsa-miR-3180-3p, hsa-miR-32-3p, hsa-miR-330-3p, hsa-miR-331-3p, hsa-miR-338-3p, hsa-miR-33b-3p, hsa-miR-340-3p, hsa-miR-34a-3p, hsa-miR-34b-3p, hsa-miR-34c-3p, hsa-miR-370-3p, hsa-miR-371a-3p, hsa-miR-377-3p, hsa-miR-378a-3p, hsa-miR-379-3p, hsa-miR-380-3p,
hsa-miR-381-3p, hsa-miR-383-5p, hsa-miR-384, hsa-miR-410-3p, hsa-miR-411-3p, hsa-miR-412-3p, hsa-miR-421, hsa-miR-4251, hsa-miR-4264, hsa-miR-4270, hsa-miR-4276, hsa-miR-4287, hsa-miR-4295, hsa-miR-4302, hsa-miR-4303, hsa-miR-4310, hsa-miR-4326, hsa-miR-4329, hsa-miR-4458, hsa-miR-449b-3p, hsa-miR-449c-3p, hsa-miR-4500, hsa-miR-454-3p, hsa-miR-4735-3p, hsa-miR-485-3p,
hsa-miR-486-3p, hsa-miR-488-3p, hsa-miR-490-3p, hsa-miR-491-3p, hsa-miR-493-3p, hsa-miR-494-3p, hsa-miR-495-3p, hsa-miR-500a-3p, hsa-miR-505-3p, hsa-miR-513a-3p, hsa-miR-513c-5p, hsa-miR-514b-3p, hsa-miR-515-3p, hsa-miR-518a-3p, hsa-miR-519e-3p, hsa-miR-520f-3p, hsa-miR-522-3p, hsa-miR-527, hsa-miR-539-5p, hsa-miR-541-3p, hsa-miR-548c-3p, hsa-miR-548d-3p, hsa-miR-548m, hsa-miR-548o-3p, hsa-miR-548t-5p,
hsa-miR-548x-3p, hsa-miR-551b-3p, hsa-miR-567, hsa-miR-570-3p, hsa-miR-572, hsa-miR-574-3p, hsa-miR-575, hsa-miR-577, hsa-miR-579-3p, hsa-miR-582-3p, hsa-miR-586, hsa-miR-588, hsa-miR-589-3p, hsa-miR-590-3p, hsa-miR-595, hsa-miR-600, hsa-miR-606, hsa-miR-613, hsa-miR-616-3p, hsa-miR-618, hsa-miR-634, hsa-miR-637, hsa-miR-640, hsa-miR-641, hsa-miR-646,
hsa-miR-648, hsa-miR-657, hsa-miR-675-3p, hsa-miR-6835-3p, hsa-miR-7-1-3p, hsa-miR-7-2-3p, hsa-miR-891b, hsa-miR-9-3p, hsa-miR-92a-2-5p, hsa-miR-940, hsa-miR-942-5p, hsa-miR-944, hsa-miR-98-5p
